Dystonia 10
Homo sapiens, Enrichr library Rare Diseases AutoRIF Gene Lists

Set type: genes associated with a disease
Resource: https://amp.pharm.mssm.edu/geneshot/

Genes (29):
- ATP1A2 (ATPase Na+/K+ transporting subunit alpha 2)
- CACNA1A (calcium voltage-gated channel subunit alpha1 A)
- CFP (complement factor properdin)
- CHRNA4 (cholinergic receptor nicotinic alpha 4 subunit)
- CLC (Charcot-Leyden crystal galectin)
- CLCN1 (chloride voltage-gated channel 1)
- CLCN2 (chloride voltage-gated channel 2)
- CNTNAP2 (contactin associated protein 2)
- COMT (catechol-O-methyltransferase)
- DCAF17 (DDB1 and CUL4 associated factor 17)
- FH (fumarate hydratase)
- GAN (gigaxonin)
- GPI (glucose-6-phosphate isomerase)
- GRIA1 (glutamate ionotropic receptor AMPA type subunit 1)
- MR1 (major histocompatibility complex, class I-related)
- PNKD (PNKD metallo-beta-lactamase domain containing)
- POC1B (POC1 centriolar protein B)
- PRKN (parkin RBR E3 ubiquitin protein ligase)
- PRRT2 (proline rich transmembrane protein 2)
- REN (renin)
- SGCE (sarcoglycan epsilon)
- SLC20A2 (solute carrier family 20 member 2)
- SLC2A1 (solute carrier family 2 member 1)
- SNAP25 (synaptosome associated protein 25)
- THAP1 (THAP domain containing 1)
- TIMM8A (translocase of inner mitochondrial membrane 8A)
- TOR1A (torsin family 1 member A)
- TRIO (trio Rho guanine nucleotide exchange factor)
- UPF1 (UPF1 RNA helicase and ATPase)
